# meiotic cytokinesis

Organism: Caenorhabditis elegans
Source: Gene Ontology annotations
Aspect: biological process
Evidence codes: IMP mutant phenotype

A cell cycle process that results in the division of the cytoplasm of a cell after meiosis, resulting in the separation of the original cell into two daughter cells.

Genes annotated directly (1):
- unc-116 (Kinesin heavy chain): involved in, IMP PMID:15883196

Further genes annotated to more specific terms (22):
act-2 ani-1 atx-2 cdc-14 csc-1 cyk-4 cyp-31A2 cyp-31A3 egg-3 egg-4 egg-5 fzy-1 ify-1 kca-1 klc-1 klc-2 mlc-4 plk-1 ppfr-1 rack-1 sep-1 zen-4

Identifier: GO:0033206
Synonyms: cytokinesis after meiosis
Parent terms: is a cytoskeleton-dependent cytokinesis; is a meiotic cell cycle process
Child terms with annotated genes: meiosis I cytokinesis (1); meiosis II cytokinesis (1); polar body extrusion after meiotic divisions (21)
